vertebral clefting
Homo sapiens, Harmonizome dataset HPO Gene-Disease Associations

Schisis (cleft or cleavage) of vertebral bodies. (Human Phenotype Ontology, HP_0008428)

Link: http://compbio.charite.de/hpoweb/showterm?id=HP:0008428
Set type: phenotype
Association: gene-phenotype associations by mapping disease genes to disease phenotypes
Measurement: association by data aggregation

Genes (13):
CHRNG, HSPG2, COG1, COL11A2, PEX7, SOX2, COL2A1, SLC26A2, ALPL, CHST3, RAD21, FLNB, SC5D
